Organism: Schizosaccharomyces pombe
Source: PomBase single-locus phenotype annotations

Genes whose perturbation gives this phenotype (2):
- cpc2 (40S ribosomal protein RACK1): cpc2delta (deletion, Western blot assay) PMID:23671279
- rtc3 (SBDS family protein Rtc3): rtc3-H96A,R97E (amino_acid_mutation, Not assayed or wild type, Co-immunoprecipitation experiment) PMID:42129552

Phenotype: normal ribosome binding
A molecular function phenotype in which occurrence of ribosome binding by a gene product (usually a protein) in a mutant is normal (i.e. indistinguishable from wild type).
Identifier: FYPO:0003296
Parent terms: is a normal molecular function; is a binding phenotype
